# TG(18:1(11Z)/18:1(11Z)/18:3(9Z,12Z,15Z))

Organism: Homo sapiens
Source: Harmonizome dataset HMDB Metabolites of Enzymes
Set type: metabolite
Association: protein-metabolite associations by manual literature curation
Measurement: association by literature curation

Genes (34):
- APOA1 (apolipoprotein A1)
- APOA4 (apolipoprotein A4)
- APOA5 (apolipoprotein A5)
- APOB (apolipoprotein B)
- APOC3 (apolipoprotein C3)
- APOE (apolipoprotein E)
- CD36 (CD36 molecule (CD36 blood group))
- CEL (carboxyl ester lipase)
- CES1 (carboxylesterase 1)
- CETP (cholesteryl ester transfer protein)
- CPT1A (carnitine palmitoyltransferase 1A)
- CPT1B (carnitine palmitoyltransferase 1B)
- CPT2 (carnitine palmitoyltransferase 2)
- DGAT1 (diacylglycerol O-acyltransferase 1)
- DGAT2 (diacylglycerol O-acyltransferase 2)
- LIPA (lipase A, lysosomal acid type)
- LIPC (lipase C, hepatic type)
- LIPE (lipase E, hormone sensitive type)
- LIPF (lipase F, gastric type)
- LIPG (lipase G, endothelial type)
- LPL (lipoprotein lipase)
- MGLL (monoglyceride lipase)
- MOGAT1 (monoacylglycerol O-acyltransferase 1)
- MOGAT2 (monoacylglycerol O-acyltransferase 2)
- MOGAT3 (monoacylglycerol O-acyltransferase 3)
- MTTP (microsomal triglyceride transfer protein)
- P4HB (prolyl 4-hydroxylase subunit beta)
- PLB1 (phospholipase B1)
- PNLIP (pancreatic lipase)
- PNLIPRP1 (pancreatic lipase related protein 1)
- PNLIPRP2 (pancreatic lipase related protein 2 (gene/pseudogene))
- PNPLA3 (patatin like domain 3, 1-acylglycerol-3-phosphate O-acyltransferase)
- PNPLA4 (patatin like domain 4, phospholipase and triacylglycerol lipase)
- SLC27A1 (solute carrier family 27 member 1)

Link: http://www.hmdb.ca/metabolites/HMDB49275
